Organism: Homo sapiens
Source: Human Phenotype Ontology gene annotations (part 1 of 2)

Genes with this phenotype in their diseases (345):
- EED: Cohen-Gibson syndrome (OMIM:617561, 1/1)
- MIA3: odontochondrodysplasia 2 with hearing loss and diabetes (OMIM:619269, 1/4)
- ERCC2: Trichothiodystrophy (ORPHA:33364, occasional); trichothiodystrophy 1, photosensitive (OMIM:601675, 20/20)
- MBD5: intellectual developmental disorder, autosomal dominant 1 (OMIM:156200)
- TRIP11: Odontochondrodysplasia (ORPHA:166272, occasional)
- PREPL: Hypotonia-cystinuria syndrome (ORPHA:163690, frequent)
- FTO: lethal polymalformative syndrome, Boissel type (OMIM:612938, 7/7)
- H4C3: Tessadori-van Haaften neurodevelopmental syndrome 1 (OMIM:619758, 1/3)
- MADD: deeah syndrome (OMIM:619004, 2/12)
- NSD1: Weaver syndrome (ORPHA:3447, very frequent)
- ERF: craniosynostosis 4 (OMIM:600775, 2/2)
- WBP4: NEURODEVELOPMENTAL DISORDER WITH HYPOTONIA, FEEDING DIFFICULTIES, FACIAL DYSMORPHISM, AND BRAIN ABNORMALITIES (OMIM:620852, 2/6)
- WSB2: Luo-Agrawal neurodevelopmental syndrome (OMIM:621552, 1/5)
- IGF1R: growth delay due to insulin-like growth factor I resistance (OMIM:270450)
- PUS7: intellectual developmental disorder with abnormal behavior, microcephaly, and short stature (OMIM:618342)
- POLA1: X-linked intellectual disability, Van Esch type (ORPHA:163976, very frequent); X-linked intellectual disability, van Esch type (OMIM:301030, 2/9)
- SLC25A24: Fontaine progeroid syndrome (OMIM:612289)
- SLC29A3: H syndrome (OMIM:602782, 1/2)
- FLNA: Melnick-Needles syndrome (OMIM:309350, 2/2)
- FBXO31 (F-box protein 31): intellectual developmental disorder, autosomal recessive 45 (OMIM:615979, 2/5)
- OTUD6B: intellectual developmental disorder with dysmorphic facies, seizures, and distal limb anomalies (OMIM:617452, 4/12); Early-onset seizures-distal limb anomalies-facial dysmorphism-global developmental delay syndrome (ORPHA:505237, frequent)
- POLR3A (RNA polymerase III subunit A): Wiedemann-Rautenstrauch syndrome (ORPHA:3455, very frequent)
- ELN: Familial thoracic aortic aneurysm and aortic dissection (ORPHA:91387, occasional)
- SPEG: myopathy, centronuclear, 5 (OMIM:615959, 2/3); Autosomal recessive centronuclear myopathy (ORPHA:169186, frequent)
- IGF2: Silver-Russell syndrome 3 (OMIM:616489, 3/4)
- NAV3: neurodevelopmental disorder with poor or absent speech, dysmorphic facies, and behavioral abnormalities (OMIM:621182, 1/1)
- RPL5: Diamond-Blackfan anemia 6 (OMIM:612561)
- ZNF699: DEGCAGS syndrome (OMIM:619488, 1/13)
- IFT74: Bardet-Biedl syndrome (ORPHA:110, occasional)
- TMEM107: orofaciodigital syndrome 16 (OMIM:617563, 1/1)
- CREBBP: Rubinstein-Taybi syndrome due to CREBBP mutations (OMIM:180849)
- RPL17: Diamond-Blackfan anemia 22 (OMIM:621262, 2/2)
- PIK3C2A: Oculoskeletodental syndrome (ORPHA:557003, occasional)
- DDB1 (damage specific DNA binding protein 1): White-Kernohan syndrome (OMIM:619426, 2/8)
- MFAP5: Familial thoracic aortic aneurysm and aortic dissection (ORPHA:91387, occasional)
- PDGFRB: acroosteolysis-keloid-like lesions-premature aging syndrome (OMIM:601812, 1/4)
- NUDT2: intellectual developmental disorder with or without peripheral neuropathy (OMIM:619844, 1/1)
- CCBE1: Hennekam syndrome (ORPHA:2136, occasional); Hennekam lymphangiectasia-lymphedema syndrome 1 (OMIM:235510)
- FBXW11: neurodevelopmental, jaw, eye, and digital syndrome (OMIM:618914, 3/7)
- THSD4 (thrombospondin type 1 domain containing 4): Familial thoracic aortic aneurysm and aortic dissection (ORPHA:91387, occasional)
- EFEMP2: cutis laxa, autosomal recessive, type 1B (OMIM:614437, 1/3); Familial thoracic aortic aneurysm and aortic dissection (ORPHA:91387, occasional)
- JARID2: developmental delay with variable intellectual disability and dysmorphic facies (OMIM:620098, 1/16)
- INTS11: neurodevelopmental disorder with motor and language delay, ocular defects, and brain abnormalities (OMIM:620428, 1/1)
- PPP3CA: arthrogryposis, cleft palate, craniosynostosis, and impaired intellectual development (OMIM:618265, 2/2)
- CRLF1: Cold-induced sweating syndrome 1 (OMIM:272430)
- MYLK: Familial thoracic aortic aneurysm and aortic dissection (ORPHA:91387, occasional)
- AFG2A: Microcephaly-intellectual disability-sensorineural hearing loss-epilepsy-abnormal muscle tone syndrome (ORPHA:457351, occasional)
- FAM20C: Osteosclerotic bone dysplasia (ORPHA:1832, very frequent)
- TCOF1: Treacher-Collins syndrome (ORPHA:861, very frequent)
- TPM2: arthrogryposis, distal, type 1A (OMIM:108120)
- SRCAP: developmental delay, hypotonia, musculoskeletal defects, and behavioral abnormalities (OMIM:619595)
- POLR1C: Treacher-Collins syndrome (ORPHA:861, very frequent)
- ADAMTS2: Dermatosparaxis Ehlers-Danlos syndrome (ORPHA:1901, occasional)
- SCNM1: orofaciodigital syndrome 19 (OMIM:620107, 4/4)
- WDR35: cranioectodermal dysplasia 2 (OMIM:613610)
- FARS2: Autosomal recessive spastic paraplegia type 77 (ORPHA:466722, occasional)
- ACTA2: Familial thoracic aortic aneurysm and aortic dissection (ORPHA:91387, occasional)
- EXOC7: neurodevelopmental disorder with seizures and brain atrophy (OMIM:619072, 2/8)
- LBR: Greenberg dysplasia (OMIM:215140, 1/1)
- CDC6: Ear-patella-short stature syndrome (ORPHA:2554, very frequent)
- RAP1GDS1: Alfadhel syndrome (OMIM:620655, 4/4)
- NDUFB11: Microphthalmia with linear skin defects syndrome (ORPHA:2556, frequent)
- KIF26A: cortical dysplasia, complex, with other brain malformations 11 (OMIM:620156, 1/4)
- COG7: COG7-CDG (ORPHA:79333, occasional); COG7-congenital disorder of glycosylation (OMIM:608779, 3/3)
- DPYD: Dihydropyrimidine dehydrogenase deficiency (ORPHA:1675, occasional)
- EXOSC5: cerebellar ataxia, brain abnormalities, and cardiac conduction defects (OMIM:619576, 1/2)
- CRPPA: muscular dystrophy-dystroglycanopathy (congenital with brain and eye anomalies), type A, 7 (OMIM:614643)
- ARID2: Coffin-Siris syndrome 6 (OMIM:617808, 12/12)
- GBA1: Gaucher disease perinatal lethal (OMIM:608013)
- ADAMTSL2: Dermatosparaxis Ehlers-Danlos syndrome (ORPHA:1901, occasional)
- COG6: COG6-congenital disorder of glycosylation (OMIM:614576, 1/10)
- TSHZ3 (teashirt zinc finger homeobox 3): 19q13.11 microdeletion syndrome (ORPHA:217346, frequent)
- TGFB2: Loeys-Dietz syndrome 4 (OMIM:614816, 13/28); Familial thoracic aortic aneurysm and aortic dissection (ORPHA:91387, occasional)
- AP3D1: Hermansky-Pudlak syndrome 10 (OMIM:617050, 1/1)
- ROR2: autosomal recessive Robinow syndrome (OMIM:268310, 15/22)
- SCN4A: congenital myopathy 22B (OMIM:620369, 1/10)
- HYMAI: Paternal uniparental disomy of chromosome 6 syndrome (ORPHA:96191, very frequent)
- BBS4: Bardet-Biedl syndrome (ORPHA:110, occasional)
- IFT27: Bardet-Biedl syndrome (ORPHA:110, occasional)
- EDEM3: congenital disorder of glycosylation, type 2v (OMIM:619493, 6/12)
- LTBP4: cutis laxa with severe pulmonary, gastrointestinal and urinary anomalies (OMIM:613177, 2/4)
- FBXO11: intellectual developmental disorder with dysmorphic facies and behavioral abnormalities (OMIM:618089, 1/20)
- DLK1: Kagami-Ogata syndrome due to paternal uniparental disomy of chromosome 14 (ORPHA:96334, frequent); Kagami-Ogata syndrome due to maternal 14q32.2 microdeletion (ORPHA:254528, occasional)
- KIF15: braddock-carey syndrome 2 (OMIM:619981, 1/1)
- ACTG1: Baraitser-winter syndrome 2 (OMIM:614583, occasional); Baraitser-Winter cerebrofrontofacial syndrome (ORPHA:2995, very frequent)
- SDCCAG8 (SHH signaling and ciliogenesis regulator SDCCAG8): Bardet-Biedl syndrome (ORPHA:110, occasional)
- ABAT: GABA aminotransaminase deficiency (OMIM:613163, 1/2)
- SLC35B2: leukodystrophy, hypomyelinating, 26, with chondrodysplasia (OMIM:620269, 1/2)
- TBX1: velocardiofacial syndrome (OMIM:192430)
- ASPH: facial dysmorphism-lens dislocation-anterior segment abnormalities-spontaneous filtering blebs syndrome (OMIM:601552, 12/12)
- SIX5: BOR syndrome (ORPHA:107, occasional)
- COG5: COG5-CDG (ORPHA:263487, occasional)
- FOXE1: Bamforth-Lazarus syndrome (ORPHA:1226, very frequent)
- ARNT2: Webb-Dattani syndrome (OMIM:615926, 6/6)
- AUTS2 (activator of transcription and developmental regulator AUTS2): Autism spectrum disorder due to AUTS2 deficiency (ORPHA:352490, occasional)
- RAP1B: thrombocytopenia 11 with multiple congenital anomalies and dysmorphic facies (OMIM:620654, 1/5)
- H4C5: Tessadori-Van Haaften neurodevelopmental syndrome 3 (OMIM:619950, 1/17)
- GTF2H5: Trichothiodystrophy (ORPHA:33364, occasional)
- FUT8: congenital disorder of glycosylation with defective fucosylation 1 (OMIM:618005, 1/3)
- ATG7: spinocerebellar ataxia, autosomal recessive 31 (OMIM:619422, 2/12)
- CEP135: microcephaly 8, primary, autosomal recessive (OMIM:614673)
- TARS1: Trichothiodystrophy (ORPHA:33364, occasional)
- ARID1B: Coffin-Siris syndrome 1 (OMIM:135900, 4/9)
- GLE1: lethal arthrogryposis-anterior horn cell disease syndrome (OMIM:611890)
- ZMPSTE24: Hutchinson-Gilford progeria syndrome (ORPHA:740, frequent)
- MSL3 (MSL complex subunit 3): Basilicata-Akhtar syndrome (OMIM:301032, 3/16)
- PUF60: 8q24.3 microdeletion syndrome (OMIM:615583, 1/1)
- ATPAF2: mitochondrial complex V (ATP synthase) deficiency, nuclear type 1 (OMIM:604273, 1/1)
- SIX1: BOR syndrome (ORPHA:107, occasional)
- KDM6A: Kabuki syndrome 1 (OMIM:147920, 1/1)
- HBA1: Alpha-thalassemia-intellectual disability syndrome linked to chromosome 16 (ORPHA:98791, frequent)
- RSPO2: Humerofemoral Hypoplasia with Radiotibial Ray Deficiency (OMIM:618022, 1/4)
- NUP88: fetal akinesia deformation sequence 4 (OMIM:618393, 3/3)
- MED25: congenital cataract-microcephaly-nevus flammeus simplex-severe intellectual disability syndrome (OMIM:616449, 1/5); Basel-Vanagaite-Smirin-Yosef syndrome (ORPHA:464738, occasional)
- DVL1: Autosomal dominant Robinow syndrome (ORPHA:3107, frequent); autosomal dominant Robinow syndrome 1 (OMIM:180700)
- TMEM70: TMEM70-related mitochondrial encephalo-cardio-myopathy (ORPHA:1194, frequent)
- THOC6: THOC6-related developmental delay-microcephaly-facial dysmorphism syndrome (ORPHA:363444, frequent)
- GMNN: Ear-patella-short stature syndrome (ORPHA:2554, very frequent)
- JKAMP: neurodevelopmental disorder with seizures and impaired intellectual and language development (OMIM:621533, 1/1)
- UBA2: ACCES syndrome (OMIM:619959, 1/1)
- COL13A1: congenital myasthenic syndrome 19 (OMIM:616720, 1/3)
- MAPKAPK5: neurocardiofaciodigital syndrome (OMIM:619869, 3/3)
- PTH1R: metaphyseal chondrodysplasia, Jansen type (OMIM:156400, 4/6)
- NFIX: Marshall-Smith syndrome (OMIM:602535, 25/28); Marshall-Smith syndrome (ORPHA:561, very frequent)
- USB1: poikiloderma with neutropenia (OMIM:604173, 1/3)
- SCLT1: Bardet-Biedl syndrome (ORPHA:110, occasional)
- NBN: Nijmegen breakage syndrome (OMIM:251260, 2/2); Nijmegen breakage syndrome (ORPHA:647, very frequent)
- NPHP1: Bardet-Biedl syndrome (ORPHA:110, occasional)
- MEGF8: MEGF8-related Carpenter syndrome (OMIM:614976, occasional)
- HS2ST1: neurofacioskeletal syndrome with or without renal agenesis (OMIM:619194, 1/4)
- SLC4A10: neurodevelopmental disorder with hypotonia and characteristic brain abnormalities (OMIM:620746, 1/11)
- MTM1: X-linked myotubular myopathy-abnormal genitalia syndrome (ORPHA:456328, occasional)
- NSDHL: CK syndrome (OMIM:300831)
- BBIP1: Bardet-Biedl syndrome (ORPHA:110, occasional)
- PRR12: neuroocular syndrome 1 (OMIM:619539, 1/3)
- ORC6: Ear-patella-short stature syndrome (ORPHA:2554, very frequent)
- UBR5: neurodevelopmental disorder with speech delay and behavioral abnormalities (OMIM:621372, 1/1)
- CARS1: Trichothiodystrophy (ORPHA:33364, occasional)
- IBA57: multiple mitochondrial dysfunctions syndrome 3 (OMIM:615330, 1/2)
- TXNDC15 (thioredoxin domain containing 15): meckel syndrome 14 (OMIM:619879, 1/1)
- SMAD4: Familial thoracic aortic aneurysm and aortic dissection (ORPHA:91387, occasional)
- GLDN: lethal congenital contracture syndrome 11 (OMIM:617194, 1/6)
- KMT2D: Kabuki syndrome 1 (OMIM:147920, 1/1)
- HIVEP2: intellectual developmental disorder, autosomal dominant 43 (OMIM:616977, 1/5)
- MYL11: arthrogryposis, distal, type 1C (OMIM:619110, 2/15)
- SF3B4: Nager acrofacial dysostosis (OMIM:154400)
- FOXE3: Familial thoracic aortic aneurysm and aortic dissection (ORPHA:91387, occasional)
- ELFN1: Dursun-Ozgul neurodevelopmental syndrome (OMIM:621344, 2/2)
- RNU4ATAC: Microcephalic osteodysplastic primordial dwarfism types I and III (ORPHA:2636, very frequent)
- ARL6: Bardet-Biedl syndrome (ORPHA:110, occasional)
- IGBP1: corpus callosum, agenesis of, with impaired intellectual development, ocular coloboma, and micrognathia (OMIM:300472, 2/2); Corpus callosum agenesis-intellectual disability-coloboma-micrognathia syndrome (ORPHA:52055, very frequent)
- MRPS22: hypotonia with lactic acidemia and hyperammonemia (OMIM:611719)
- TNPO2: intellectual developmental disorder with hypotonia, impaired speech, and dysmorphic facies (OMIM:619556)
- SEC61A1: hyperuricemic nephropathy, familial juvenile type 4 (OMIM:617056, 1/6)
- XPO1: 2p15p16.1 microdeletion syndrome (ORPHA:261349, frequent)
- HNRNPH1: neurodevelopmental disorder with craniofacial dysmorphism and skeletal defects (OMIM:620083, 1/1)
- ORC1: Ear-patella-short stature syndrome (ORPHA:2554, very frequent)
- NARS1: neurodevelopmental disorder with microcephaly, impaired language, epilepsy, and gait abnormalities (OMIM:619092, 1/8)
- ZNHIT3: PEHO syndrome (OMIM:260565)
- ASXL3: Bainbridge-Ropers syndrome (OMIM:615485, 1/4)
- PCNT: microcephalic osteodysplastic primordial dwarfism type II (OMIM:210720); Microcephalic osteodysplastic primordial dwarfism type II (ORPHA:2637, frequent)
- CCDC88A: PEHO-like syndrome (OMIM:617507, 3/3)
- CEP19: Bardet-Biedl syndrome (ORPHA:110, occasional)
- ALG9 (ALG9 alpha-1,2-mannosyltransferase): Gillessen-Kaesbach-Nishimura syndrome (OMIM:263210, 9/9)
- TTC8: Bardet-Biedl syndrome (ORPHA:110, occasional)
- MAT2A (methionine adenosyltransferase 2A): Familial thoracic aortic aneurysm and aortic dissection (ORPHA:91387, occasional)
- COX7B: Microphthalmia with linear skin defects syndrome (ORPHA:2556, frequent)
- AARS1: Trichothiodystrophy (ORPHA:33364, occasional); trichothiodystrophy 8, nonphotosensitive (OMIM:619691, 1/2)
- FZD2: Autosomal dominant Robinow syndrome (ORPHA:3107, frequent)
- BBS12: Bardet-Biedl syndrome (ORPHA:110, occasional)
- CA2: Osteopetrosis with renal tubular acidosis (ORPHA:2785, occasional)
- IPO8: VISS syndrome (OMIM:619472, 6/7)
- DGCR8: velocardiofacial syndrome (OMIM:192430)
- WBP11: vertebral, cardiac, tracheoesophageal, renal, and limb defects (OMIM:619227, 1/11)
- HECTD4 (HECT domain E3 ubiquitin protein ligase 4): neurodevelopmental disorder with seizures, spasticity, and complete or partial agenesis of the corpus callosum (OMIM:620250, 2/7)
- ZBTB24: immunodeficiency-centromeric instability-facial anomalies syndrome 2 (OMIM:614069)
- HEY2: Familial thoracic aortic aneurysm and aortic dissection (ORPHA:91387, occasional)
- CASK (calcium/calmodulin dependent serine protein kinase): X-linked intellectual disability, Najm type (ORPHA:163937, frequent)
- BMP4: microphthalmia with brain and digit anomalies (OMIM:607932)
- HDAC8 (histone deacetylase 8): Cornelia de Lange syndrome 5 (OMIM:300882)
- EP300 (EP300 lysine acetyltransferase): Rubinstein-Taybi syndrome due to EP300 haploinsufficiency (OMIM:613684, 2/4); Rubinstein-Taybi syndrome due to CREBBP mutations (OMIM:180849)
- CEP295: Seckel syndrome 11 (OMIM:620767, 2/4)
- SMOC1: microphthalmia with limb anomalies (OMIM:206920)
- DGCR6: velocardiofacial syndrome (OMIM:192430)
- BBS7: Bardet-Biedl syndrome (ORPHA:110, occasional)
- EXOSC1: pontocerebellar hypoplasia, type 1F (OMIM:619304, 1/1)
- UBE3B: Oculocerebrofacial syndrome, Kaufman type (ORPHA:2707, very frequent)
- RTL1: Kagami-Ogata syndrome due to paternal uniparental disomy of chromosome 14 (ORPHA:96334, frequent); Kagami-Ogata syndrome due to maternal 14q32.2 microdeletion (ORPHA:254528, occasional)
- BBS1: Bardet-Biedl syndrome (ORPHA:110, occasional)
- FHL1: Uruguay faciocardiomusculoskeletal syndrome (OMIM:300280, 2/3)
- TCTN3: Orofaciodigital syndrome type 4 (ORPHA:2753, very frequent); Joubert syndrome 18 (OMIM:614815, 2/8)

Phenotype: Retrognathia
An abnormality in which the mandible is mislocalised posteriorly.
Identifier: HP:0000278
Synonyms: Lower jaw retrognathia; Lower jaw retrusion; Mandibular retrognathia; Mandibular retrusion; Receding chin; Receding lower jaw
Parent terms: is a Abnormal mandible morphology
Child terms with annotated genes: Microretrognathia (80)
